Hydrogenophaga intermedia: curated Gene Ontology annotations
Source: UniProt-GOA
Evidence codes: IDA direct assay

4-sulfomuconolactone hydrolase activity (molecular function, GO:0102998)
- A6XIG6 (4-sulfomuconolactone hydrolase): enables, IDA PMID:17660282
